GO term: nicotinate riboside kinase activity
Species: Saccharomyces cerevisiae S288C
Database: Gene Ontology annotations
Description: Catalysis of the reaction: N-ribosylnicotinate + ATP = ADP + 2 H+ + nicotinate mononucleotide.
Identifier: GO:0061769
Synonyms: nicotinic acid riboside kinase activity; ribosylnicotinate kinase activity; ribosylnicotinic acid kinase activity
Parent terms: is a kinase activity; is a phosphotransferase activity, alcohol group as acceptor
Aspect: molecular function
Evidence codes: IBA biological aspect of ancestor; IEA electronic annotation; ISS sequence or structural similarity; RCA reviewed computational analysis

Genes annotated directly (1):
- NRK1 (ribosylnicotinamide kinase): enables, IEA; ISS; IBA; RCA (part of NAD+ biosynthetic process; occurs in cytosol; has input ATP(4-); has input D-ribosylnicotinate; has output hydron)
